# CL11 LARGE INTESTINE

Organism: Homo sapiens
Source: Enrichr library Cancer Cell Line Encyclopedia
Set type: genes highly expressed in a cancer cell line relative to other lines
Resource: https://portals.broadinstitute.org/ccle/home

Genes (120):
ABCA17P ABCB1 ABHD12B ACTL8 ADRA2C ALPK3 ANKRD1 APCDD1 ASB4 ASCL2 AXIN2 BCL2L15 BEST4 BTG4 C4orf36 C7orf33 CABS1 CADPS CAPN14 CATSPERZ CCK CCR9 CDX2 CKMT2 CNTD1
CNTN1 COX6B2 CSMD3 CSN3 CST1 CST7 CYB5B DIO3OS DKK4 DSG1 DUOX2 EPHB6 EPS8L3 ESAM EXOC1 FASLG FDCSP FGF20 FLT1 FMNL3 GZMB H19 HOXB8 HSD3B1 IL10
IL1RAPL1 IL36R KBTBD12 KCNV1 KITLG KIZ KLHL35 KRT20 KRT23 KRT37 KRT38 KRT6C KRT71 KRTAP3-1 KRTAP4-12 LAMA2 LEMD1 LHX6 LINC00173 LMBR1 LOC100129463 LOC100288413 LOC100505491 LOC100505782 LOC100505811
LOC100506373 LOC100507039 LOC100507311 LOC146336 LY6G6D MYH7B NDP NF1 NOTUM ODAM OXGR1 PARD6B PDE4D PIWIL1 PLXDC1 PON1 PPP1R36 PROK1 PRR9 PRSS33 PTGDS PTPRO REG4 RGS9 RLBP1
S100A5 SKAP1 SLC2A1 SLC6A20 SLC71A2 SMR3B SORCS1 SOX30 SPINK6 SPRR3 SUGCT TCAM1P TCP11 TDO2 TFR2 TNNC1 UBXN10 UPK3A USP6NL ZNF503-AS1
